Organism: Homo sapiens
Source: Gene Ontology annotations
Aspect: biological process
Evidence codes: IBA biological aspect of ancestor; IDA direct assay; IEA electronic annotation; ISS sequence or structural similarity; TAS traceable author statement

Genes annotated directly (12):
- ABCA7 (ATP binding cassette subfamily A member 7): involved in, ISS (occurs in neuron)
- AKT1 (AKT serine/threonine kinase 1): involved in, ISS; IEA
- AKT2 (AKT serine/threonine kinase 2): involved in, IEA
- AKT3 (AKT serine/threonine kinase 3): involved in, IEA
- ATAD3A (ATPase family AAA domain containing 3A): involved in, IDA PMID:39116259
- DDRGK1 (DDRGK domain containing 1): involved in, ISS; IEA
- HSPA5 (heat shock protein family A (Hsp70) member 5): involved in, IDA PMID:11907036
- NCK1 (NCK adaptor protein 1): involved in, IDA PMID:14676213; IBA; IEA
- NCK2 (NCK adaptor protein 2): involved in, IBA; IEA
- PPP1R15A (protein phosphatase 1 regulatory subunit 15A): involved in, TAS PMID:22013210
- PPP1R15B (protein phosphatase 1 regulatory subunit 15B): involved in, TAS PMID:22013210
- PTPN1 (protein tyrosine phosphatase non-receptor type 1): involved in, IDA (occurs in pancreas) PMID:21216966; IBA; IEA

GO term: negative regulation of PERK-mediated unfolded protein response
Any process that stops, prevents or reduces the frequency, rate or extent of the PERK-mediated unfolded protein response.
Identifier: GO:1903898
Synonyms: down regulation of endoplasmic reticulum unfolded protein response; PERK signaling; down regulation of PERK branch of UPR; down regulation of PERK-mediated unfolded protein response; down regulation of PKR-like ER kinase signal transduction; down regulation of UPR signaling by PERK stress sensor; down-regulation of endoplasmic reticulum unfolded protein response; PERK signaling
Parent terms: is a negative regulation of endoplasmic reticulum unfolded protein response; is a regulation of PERK-mediated unfolded protein response
Regulates: negatively regulates PERK-mediated unfolded protein response
